microRNA set: GO0030595 leukocyte chemotaxis
Species: Mus musculus
Database: miEAA, miRWalk GO mature

microRNAs (1):
- mmu-miR-124-3p
